# P-Selectin

Organism: Homo sapiens
Source: Enrichr library PhenGenI Association 2021
Set type: genes mapped to variants associated with a trait
Resource: https://www.ncbi.nlm.nih.gov/gap/phegeni

Genes (25):
LRGUK, MIR924HG, SEC63P2, SELP, VMA21, HS6ST3, ABO, LOC101928135, DNAAF4-CCPG1, PON1, SLC35B4, TMTC1, ARAP2, SLAMF6, GPR50, PON3, RPL12P40, DLD, PHC1, DNAAF4, SURF6, OFCC1, TBXAS1, UBASH3B, CLDN14
